GO term: antiporter activity
Species: Xenopus laevis
Database: Gene Ontology annotations
Description: Enables the active transport of a solute across a membrane by a mechanism whereby two or more species are transported in opposite directions in a tightly coupled process not directly linked to a form of energy other than chemiosmotic energy. The reaction is: solute A(out) + solute B(in) = solute A(in) + solute B(out).
Identifier: GO:0015297
Synonyms: countertransporter activity; exchange transporter activity; solute:solute antiporter activity
Parent terms: is a secondary active transmembrane transporter activity
Child terms with annotated genes: solute:inorganic anion antiporter activity (17); ATP:ADP antiporter activity (5); folate:monoatomic anion antiporter activity (1); L-lysine:L-arginine antiporter activity (1); metal cation:monoatomic cation antiporter activity (25); bicarbonate:monoatomic anion antiporter activity (1); amino acid:monoatomic cation antiporter activity (1); S-adenosyl-L-methionine:S-adenosyl-L-homocysteine antiporter activity (1)
Aspect: molecular function
Evidence codes: IEA electronic annotation

Genes annotated directly: enables, IEA (15):
slc9b2.L slc9a5.L slc9a7.S slc9a1.L slc47a1.L slc9b2.S slc9d1.L slc9a8.S slc9a6.L slc47a2.S slc9a4.S slc9a7.L slc9a1.S slc9a4.L slc9a9.L

Further genes annotated to more specific terms (40):
- slc8a1.L (solute carrier family 8 (sodium/calcium exchanger), member 1 L homeolog)
- slc25a24.L (solute carrier family 25 member 24 L homeolog)
- slc25a24.S (solute carrier family 25 member 24 S homeolog)
- slc8a3.L (solute carrier family 8 (sodium/calcium exchanger), member 3 L homeolog)
- slc4a4.L (solute carrier family 4 member 4 L homeolog)
- slc4a7.S (solute carrier family 4, sodium bicarbonate cotransporter, member 7 S homeolog)
- slc30a8.L (solute carrier family 30 (zinc transporter), member 8 L homeolog)
- slc25a5.S (solute carrier family 25 member 5 S homeolog)
- clcn7.L (chloride channel, voltage-sensitive 7 L homeolog)
- slc4a2.S (solute carrier family 4 (anion exchanger), member 2 S homeolog)
- letm1.L (leucine zipper-EF-hand containing transmembrane protein 1 L homeolog)
- clcn3.L (chloride channel, voltage-sensitive 3 L homeolog)
- slc24a3.S (solute carrier family 24 (sodium/potassium/calcium exchanger), member 3 S homeolog)
- slc19a1.L (solute carrier family 19 (folate transporter), member 1 L homeolog)
- XB5937757.L (uncharacterized XB5937757 L homeolog)
- slc17a7.S (solute carrier family 17 (vesicular glutamate transporter), member 7 S homeolog)
- slc8a1.S (solute carrier family 8 (sodium/calcium exchanger), member 1 S homeolog)
- slc32a1.S (solute carrier family 32 member 1 S homeolog)
- slc25a47.L (solute carrier family 25 member 47 L homeolog)
- slc4a8.S (solute carrier family 4, sodium bicarbonate cotransporter, member 8 S homeolog)
- slc7a6.L (solute carrier family 7 (amino acid transporter light chain, y+L system), member 6 L homeolog)
- clcn3.S (chloride channel, voltage-sensitive 3 S homeolog)
- slc4a7.L (solute carrier family 4, sodium bicarbonate cotransporter, member 7 L homeolog)
- slc8a2.S (solute carrier family 8 member A2 S homeolog)
- slc25a26.L (solute carrier family 25 (S-adenosylmethionine carrier), member 26 L homeolog)
- slc25a4.S (solute carrier family 25 member 4 S homeolog)
- slc24a4.S (solute carrier family 24 member 4 S homeolog)
- slc4a9.L (solute carrier family 4 member 9 L homeolog)
- slc4a4.S (solute carrier family 4 member 4 S homeolog)
- slc4a1.S (solute carrier family 4 member 1 (Diego blood group)S homeolog)
- slc37a2.S (solute carrier family 37 (glucose-6-phosphate transporter), member 2 S homeolog)
- slc25a4.L (solute carrier family 25 member 4 L homeolog)
- slc24a4.L (solute carrier family 24 member 4 L homeolog)
- slc4a1.L (solute carrier family 4 member 1 (Diego blood group) L homeolog)
- slc25a5.L (solute carrier family 25 member 5 L homeolog)
- slc8a3.S (solute carrier family 8 (sodium/calcium exchanger), member 3 S homeolog)
- slc4a3.L (solute carrier family 4 (anion exchanger), member 3 L homeolog)
- slc37a2.L (solute carrier family 37 (glucose-6-phosphate transporter), member 2 L homeolog)
- letm1.S (leucine zipper-EF-hand containing transmembrane protein 1 S homeolog)
- slc8a2.L (solute carrier family 8 member A2 L homeolog)
